FEZF2+ NREP-AS1+ Layer 5 Glutamatergic Neuron CL0000679
Homo sapiens, Enrichr library Azimuth Cell Types 2021

Set type: marker genes of a cell type
Resource: https://azimuth.hubmapconsortium.org/

Genes (10):
GPC5, NREP-AS1, CD36, GRIK1, LINC01507, FER1L6-AS2, ADAMTS12, MAST4, NWD2, FEZF2
